periodic paralysis (finding)
Homo sapiens, DisGeNET, all sources

UMLS: C1279412
Class: Disease or Syndrome

Score 0.3 or more (1):
KCNJ2

Score 0.1 to 0.3 (7):
SCN4A, KCNJ18, CACNA1S, FAH, SLC4A1, ABCB6, TBC1D24

Score below 0.1, mostly text-mined (10):
KCNE3, RYR1, H19, COL4A5, HLA-B, KCNH2, PRKAA1, PRKAA2, PRKAB1, MCM3AP
